# Poisoning by antibiotics

Organism: Homo sapiens
Source: Enrichr library PheWeb 2019
Set type: genes mapped to variants associated with a trait
Resource: http://pheweb.sph.umich.edu/

Genes (25):
- MAGEC2 (MAGE family member C2)
- CNTN3 (contactin 3)
- AL445989.1
- BBX (BBX high mobility group box domain containing)
- ANKRD66 (ankyrin repeat domain 66)
- CBLL2 (Cbl proto-oncogene like 2)
- SSX5 (SSX family member 5)
- TAB3 (TGF-beta activated kinase 1 (MAP3K7) binding protein 3)
- MLPH (melanophilin)
- DIAPH2 (diaphanous related formin 2)
- ADTRP (androgen dependent TFPI regulating protein)
- HAND2 (heart and neural crest derivatives expressed 2)
- CTPS2 (CTP synthase 2)
- CCDC179 (coiled-coil domain containing 179)
- IL1RAPL1 (interleukin 1 receptor accessory protein like 1)
- EFR3A (EFR3 homolog A)
- MYZAP (myocardial zonula adherens protein)
- TMEM132B (transmembrane protein 132B)
- POLR2M (RNA polymerase II subunit M)
- SPANXN1 (SPANX family member N1)
- GCOM1 (GCOM1, MYZAP-POLR2M combined locus)
- MGMT (O-6-methylguanine-DNA methyltransferase)
- PERP (p53 apoptosis effector related to PMP22)
- LMO3 (LIM domain only 3)
- SSX3 (SSX family member 3)
